astrocyte activation involved in immune response
Gallus gallus, Gene Ontology annotations

A change in the morphology or behavior of an astrocyte resulting from exposure to an activating factor such as a cellular or soluble ligand, leading to the initiation or perpetuation of an immune response.

Identifier: GO:0002265
Parent terms: is a cell activation involved in immune response; is a astrocyte activation
Aspect: biological process
Evidence codes: IEA electronic annotation

Genes annotated directly (2):
- APP (amyloid beta precursor protein): involved in, IEA
- PSEN1 (presenilin 1): involved in, IEA
